Organism: Xenopus tropicalis
Source: Alliance of Genome Resources disease annotations
Evidence codes: IEA electronic annotation

Associated genes (2):
- ubqln1 (ubiquilin 1): implicated via orthology, IEA based on DSK2 (Sce), UBQLN2 (Hsa), Ubqn (Dme)
- ubqln4 (ubiquilin 4): implicated via orthology, IEA based on DSK2 (Sce), Ubqn (Dme)

Disease: amyotrophic lateral sclerosis type 15
An amyotrophic lateral sclerosis that has material basis in mutation in the UBQLN2 gene on chromosome X.
Identifier: DOID:0060206
Synonyms: ALS15; amyotrophic lateral sclerosis 15; amyotrophic lateral sclerosis 15, with or without frontotemporal dementia; UBQLN2-RELATED DISORDER
Parent terms: is a amyotrophic lateral sclerosis; is a frontotemporal dementia
